MutSbeta complex (GO:0032302)
Homo sapiens, miEAA, GO Annotations indirect mature

microRNAs (68):
- hsa-miR-373-3p
- hsa-miR-15a-5p
- hsa-miR-302e
- hsa-miR-145-5p
- hsa-miR-4659a-3p
- hsa-miR-519d-3p
- hsa-miR-520h
- hsa-miR-326
- hsa-miR-302a-3p
- hsa-miR-106a-5p
- hsa-miR-216b-3p
- hsa-miR-7-5p
- hsa-miR-302c-3p
- hsa-miR-3182
- hsa-miR-1913
- hsa-miR-21-5p
- hsa-miR-4743-3p
- hsa-miR-7107-5p
- hsa-miR-520e-3p
- hsa-miR-939-3p
- hsa-miR-93-5p
- hsa-miR-4742-3p
- hsa-miR-155-5p
- hsa-miR-590-3p
- hsa-miR-520a-3p
- hsa-miR-186-3p
- hsa-miR-101-3p
- hsa-miR-498-5p
- hsa-miR-23b-5p
- hsa-miR-6783-3p
- hsa-miR-92b-3p
- hsa-miR-1343-3p
- hsa-miR-3120-5p
- hsa-miR-4659b-3p
- hsa-miR-18a-3p
- hsa-miR-4635
- hsa-miR-4735-5p
- hsa-miR-302b-3p
- hsa-miR-345-5p
- hsa-miR-23a-5p
- hsa-miR-324-3p
- hsa-miR-20a-5p
- hsa-miR-6872-3p
- hsa-miR-520b-3p
- hsa-miR-16-5p
- hsa-miR-17-5p
- hsa-miR-3159
- hsa-miR-4775
- hsa-miR-520g-3p
- hsa-miR-6787-3p
- hsa-miR-6888-3p
- hsa-miR-6742-3p
- hsa-miR-520d-3p
- hsa-miR-183-5p
- hsa-miR-6852-5p
- hsa-miR-1234-3p
- hsa-miR-3163
- hsa-miR-106b-5p
- hsa-miR-3686
- hsa-miR-20b-5p
- hsa-miR-302d-3p
- hsa-miR-526b-3p
- hsa-miR-1246
- hsa-miR-372-3p
- hsa-miR-1-3p
- hsa-miR-520c-3p
- hsa-miR-150-5p
- hsa-miR-1224-3p
